Transcription factor: ZNF354A (zinc finger protein 354A)
Species: Homo sapiens
Database: ChEA3 tissue library, innate immunity
Content: genes co-expressed with the factor in samples of this tissue

Co-expressed genes (300):
RP11-413E1.2, CTD-3105H18.4, CTB-88F18.4, SLC25A6P3, RP11-5G18.2, ZNF736P9Y, MTATP6P23, AC138645.1, RP11-134E15.1, MTCO1P23, BCAS2P1, S100G, SNRPEP7, RP11-746M1.8, MTCO2P23, RP11-351O1.4, RP11-349G13.1, HMGB3P6, DPPA2, RP11-507K13.6, DYNLL1P7, SPTLC1P5, TRGVB, GAPDHP45, RP5-961K14.1,
RP11-585F1.8, RP11-278L15.7, C4orf50, RP11-368P15.1, RP1-34B20.4, HNRNPA1P70, OSTCP6, RP5-1049G16.4, PSMA2P3, PCNPP1, AC114755.7, RPL7P46, RP11-252I14.2, DUTP2, RP11-361F15.5, HMGN2P32, RP11-139K1.2, RP11-707G14.8, RP11-120J4.1, RP1-209B5.2, GAPDHS, HMGB2P1, ZNF845, CCNB2P1, AC013267.1,
L34079.2, ZW10, NLRP5, RP11-799D4.1, AC009120.3, CTD-3107M8.2, RP13-383K5.4, PRDM6, CTD-2518G19.1, RP11-506B6.7, ZNF723, ST13P11, SNRPGP18, ACTBP12, RP11-113K21.1, UNC5CL, RPL23AP63, ZNF550, RP3-401D24.1, NDUFA9P1, CRB3, RPSAP57, AC025750.5, AC002069.5, ZNF890P,
CHCHD2P11, MC5R, HNRNPA1P61, IRX4, RP11-490D19.8, RP1-181J22.1, CTC-281F24.2, AKR1E2, UBE2CP2, ARL4AP2, RP1-28C20.1, CIDEC, CDC20, RP11-3L10.3, RPL7P33, ZNF823, RP11-26H16.1, AMY1B, COX7B2, ATP8B5P, FRG1GP, TPK1, RP11-152C15.1, AMY1A, RP11-46A10.8,
AC093106.4, SIRPD, KLHL8, RP11-430C7.2, RP11-79P5.3, RP11-343C2.9, FAM24B, IFITM9P, RP11-509M23.1, CTD-3105H18.14, AC104843.3, SCGB1A1, PGAM1P10, RP4-641G12.4, GLYAT, PTTG3P, RPS24P6, RP1-232L24.4, RP11-514P8.7, PPIAP32, FRG1DP, AC254944.1, HNRNPA1P2, RP11-40H20.5, C11orf71,
GAPDHP23, RNF26, TTLL2, ANAPC1P1, ZNF45, RP11-467I20.3, NPRL2, AKR7L, MOCS3, KRT17P7, RP11-420H19.3, KANSL2, RP11-219G10.1, SLC7A5P2, PIBF1, ENPP7P1, RP11-156P1.2, RP11-475E11.2, KIF24, HNRNPA1P71, GAPDHP20, RP11-1396O13.2, RPL7P24, HNRNPA1P37, SSX1,
KB-226F1.4, CH507-9B2.5, ARSF, AP1B1P1, ACP6, SLC4A1APP1, AC243945.1, COX19, SERPINB5, HMGB1P1, RP11-347C18.1, RP1-273G13.1, GPS2P1, RP11-522B15.6, EIF4A1P2, ATP6V1E1P1, RP11-462L8.2, RP11-119H12.1, GCC1, KRT17P5, ANXA2P3, MEAK7, CTD-2290C23.1, PHB1P21, ADAM20,
RP11-758G22.2, FCN2, CX3CR1, KLKP1, RPL17P50, ATP5MFP6, ZNF879, RP4-612B15.2, WRAP53, AC007325.1, DEPDC1B, AC129778.2, RPL13AP2, RBBP4P3, RTBDN, RP11-267J23.4, ZNF625, H3C4, CBY3, CTD-2331H12.8, C4orf33, LLGL2, SLC25A6P2, KRTAP9-6, DPAGT1,
NPM1P12, PIGW, HDGFP1, KIF20A, ZNF732, GUSBP1, FRG1BP, DCP1B, ERAL1, GPN1, YPEL2, RPL36AP45, DMBT1L1, RPL29P25, SPDYE20P, OR7A5, RP5-1147A1.1, CTAGE11P, PABPC1P3, ZNF600, FAM133DP, HNRNPCP3, HNRNPA1P26, C8orf44-SGK3, KRT8P12,
AC090804.1, DUS3L, CTD-2583A14.10, BNIP2, SMURF2P1, RPL21P40, RPS2P4, RP11-330L19.2, CD244, RPL23AP64, SLC35B3, INPP5K, AC010412.1, AC022405.1, PSMD1, HNRNPA3P9, YY1AP1, NPFFR2, PPIAP20, RP11-641C17.2, TRIP4, AC243687.1, RPL3P9, SCGB2B2, AC004453.8,
ABITRAM, WDR45BP1, ABBA01000934.1, HK2P1, RP11-256G5.1, RASSF1, APOF, KLHL18, SPMIP8, EXD1, ANKRD20A8P, RP11-209M4.1, WASHC3, KNG1, ABRA, TROAP, PANK4, PIGM, H1-12P, XKR8, PIGA, ZNF552, RP3-391O22.3, NEK3, SDCBP,
TMEM11, VPS11, DDX50P2, SIRT5, GCDH, SCMH1, RP4-576H24.2, RPS4XP8, RPL13P2, PMS2P9, SERPINB8, PTTG1IP, ZNF808, ZNF682, AC024560.3, LYZ, DHX8, AP001052.1, PHF20, UTP15, RPL5P14, KLHL12, TPO, CHUK, FCN1
